Disease: hereditary spastic paraplegia 86
Species: Rattus norvegicus
Database: Rat Genome Database disease ontology annotations
Description: A hereditary spastic paraplegia characterized by early childhood onset of global developmental delay and early-onset progressive spasticity mainly affecting the lower limbs but also affecting the upper lmbs that has material basis in homozygous or compound heterozygous mutation in the ABHD16A gene on chromosome 6p21.33.
Identifier: DOID:0112342
Synonyms: spastic paraplegia 86 autosomal recessive; SPG86
Parent terms: is a autosomal recessive disease; is a hereditary spastic paraplegia
Evidence codes: ISO sequence orthology

Genes annotated directly (2):
- G4 (G4 protein): ISO from ClinVar PMID:25741868
- Abhd16a (abhydrolase domain containing 16A, phospholipase): ISO from OMIM; ISO from ClinVar PMID:25741868
